primary autosomal recessive microcephaly 1
Xenopus tropicalis, Alliance of Genome Resources disease annotations

A primary autosomal recessive microcephaly that has material basis in homozygous or compound heterozygous mutation in the MCPH1 gene on chromosome 8p23.

Identifier: DOID:0070285
Synonyms: MCPH1; PCC syndrome; premature chromosome condensation syndrome; premature chromosome condensation with microcephaly and mental retardation
Parent terms: is a autosomal recessive primary microcephaly
Evidence codes: IEA electronic annotation

Associated genes (1):
- mcph1 (microcephalin 1): implicated via orthology, IEA based on MCPH1 (Hsa)
